RSL24D1
Homo sapiens, Enrichr library BioPlex 2017

Set type: proteins that physically interact with the named protein or belong to its complex
Resource: http://bioplex.hms.harvard.edu/

Genes (11):
CNBP, CPNE4, FGF3, MAGEB10, MAK16, PPAN, PRR11, RPL30, RPL37A, RRP8, WDR46
